Organism: Canis lupus familiaris
Source: Gene Ontology annotations
Aspect: biological process
Evidence codes: IEA electronic annotation

Genes annotated directly (1):
- LHFPL4 (LHFPL tetraspan subfamily member 4): involved in, IEA

Further genes annotated to more specific terms (2):
- CBLN1 (cerebellin 1 precursor)
- SEMA4A (semaphorin 4A)

GO term: regulation of inhibitory synapse assembly
Any process that modulates the frequency, rate or extent of inhibitory synapse assembly.
Identifier: GO:1905702
Synonyms: regulation of inhibitory synapse formation
Parent terms: is a regulation of synapse assembly
Regulates: regulates inhibitory synapse assembly
Child terms with annotated genes: negative regulation of inhibitory synapse assembly (1); positive regulation of inhibitory synapse assembly (1)
